Organism: Mus musculus
Source: Gene Ontology annotations
Aspect: biological process
Evidence codes: IEA electronic annotation; IGI genetic interaction; IMP mutant phenotype; ISO sequence orthology; ISS sequence or structural similarity

Genes annotated directly (8):
- Abca2 (ATP-binding cassette, sub-family A member 2): acts upstream of or within, IMP (occurs in spinal cord; occurs in cerebral hemisphere) PMID:17060448 | involved in, ISS; ISO; IEA
- Ckap5 (cytoskeleton associated protein 5): acts upstream of or within, IMP (occurs in optic nerve) PMID:28063167; IMP (occurs in spinal cord) PMID:28063167; IMP (occurs in cerebellum) PMID:28063167; IMP (occurs in sciatic nerve) PMID:28063167; 1 more
- Cntn1 (contactin 1): involved in, IGI with Mag (occurs in spinal cord) PMID:31641127
- Ercc2 (excision repair cross-complementing rodent repair deficiency, complementation group 2): acts upstream of or within, IMP PMID:17952069
- Mag (myelin-associated glycoprotein): involved in, IGI with Cntn1 (occurs in spinal cord) PMID:31641127
- Mios (meiosis regulator for oocyte development): involved in, IMP PMID:35022234
- Tenm4 (teneurin transmembrane protein 4): involved in, IMP PMID:22915103; ISS; IEA; ISO
- Tlr2 (toll-like receptor 2): involved in, ISO

GO term: central nervous system myelin formation
The process in which the wraps of cell membrane that constitute myelin are laid down around an axon by an oligodendrocyte in the central nervous system.
Identifier: GO:0032289
Synonyms: central nervous system myelin sheath formation; myelin formation in central nervous system
Parent terms: is a myelin assembly; part of central nervous system myelination
